Disease: Myelodysplastic neoplasm with increased blasts type 2
Species: Homo sapiens
Database: Orphanet rare diseases and associated genes
Description: A very severe type of RAEB characterized by cytopenias and the following hematological parameters: uni- or multilineage dysplasia, 10% to 19% blasts in bone marrow or 5% to 19% in peripheral blood, variable presence of Auer rods (abnormal, needle-shaped or round inclusions in the cytoplasm of myeloblasts and promyelocytes). Median survival has been reported to be 18 months.
Identifier: ORPHA:100020
Parent terms: is a Myelodysplastic neoplasm with increased blasts

Associated genes (1):
- TET2 (tet methylcytosine dioxygenase 2): disease-causing somatic mutation(s), PMID:19483684 PMID:19557078
